ZNF629 (zinc finger protein 629)
Homo sapiens, ChEA3 tissue library, other lower GI

Content: genes co-expressed with the factor in samples of this tissue

Co-expressed genes (300):
JRK, R3HDM2, BAHD1, PPP1R9B, TSPEAR, TMEM98, PDPR, BEND3P3, AMPD2, VPS11, RP4-631H13.6, HCG9P5, ABHD16A, FIGNL2, PCBP2, CTD-2575K13.6, ERMAP, SH3BP1, RP11-274B21.2, GAPDHS, CHRNB2, AC093724.2, STRIP1, RP11-403P17.5, DBH,
NKX2-2, KCNIP2, NUTM2A, CDR1, MICE, RFPL1, AC055876.1, E2F4, AC090958.5, MYADML2, RP11-10K17.3, RP11-723O4.3, C1QTNF9B, NBPF1, ZNF710, RP13-210D15.9, PTCHD3P1, AL078584.1, PFN1P6, AC213203.1, RP11-106M3.2, ACR, ALX3, WFIKKN2, XKR7,
RP3-465N24.5, GS1-259H13.13, DCP1A, RP11-274B21.12, PDPK2P, H2BP2, RP11-404P21.9, RP11-576N17.3, NUP210P3, OR52V1P, SIGLEC22P, GREP1, ACTN3, XXBAC-BPG181B23.6, RP4-614O4.11, RPL13P6, RPS9P1, PCBP2P1, MED28P7, AC023908.1, RPS21P4, AC010642.2, ENPP7P2, RP11-23J9.7, OR5BA1P,
RP11-690I21.3, RP11-23J9.6, FOXC2, RP11-885B4.2, KIZ, RP11-123K3.4, FBP2, RP11-453E17.3, RP11-141C7.2, PFN1P10, TRGV2, RP11-382B18.5, RBBP4P1, ZNF205, IFNWP19, RP11-1036E20.7, CYP4F23P, PFN1P4, PFN1P3, SPDYE18, ZBTB32, RP11-141C7.5, OS9, AC005779.2, RP11-50E11.2,
AC243587.1, HMGN2P5, GPR79P, CH17-478G19.2, RP11-456N14.6, RP11-250H24.2, PGBD4P3, ENPP7P4, OR2A1, OR10Y1P, FAM27B, ACSM4, NBPF7P, ENPP7P3, ENPP7P7, RP11-454P7.3, HMGN2P20, RP11-478C6.2, AC007228.8, API5P2, RP11-586K12.13, PTMAP4, TRGV4, TRBV27, ZNRF2P2,
RP11-69H7.2, POLDIP2, RPL23AP1, SPTLC1P1, VENTXP6, CPSF1P1, RP11-474N8.9, CPLX3, BMS1P21, HSFY2, PDZK1P1, GS1-600G8.4, HMGN2P28, ADRB3, AC130709.1, CDRT15, BP-2171C21.2, OR8T1P, TMEM247, ST3GAL1P1, NIPA2P1, RP11-481L19.3, RP11-505K9.4, CTXN2, RP11-403I13.9,
HMGN2P47, RP11-508N22.9, RBMY2TP, GBGT1, RP11-15B24.3, RP11-84A14.6, ALPP, DEFB109D, SVIL2P, CEACAM20, ANTXRLP1, AP005242.1, MYH1, MYH2, TRGV1, RP11-697N18.3, CSPG4P11, PPP1R2P1, MOXD2P, RP11-157L3.6, AC025263.3, OR52H2P, TUBA8, RBMY2EP, SLC25A24P1,
RP11-100G15.12, CTD-2547E10.6, BMS1P7, RP11-741G21.1, RP11-481L19.2, TRGV3, RP5-1059H15.1, AF011889.5, PKD1L3, BTNL10P, AC096579.13, NBPF6, RP5-875O13.7, FADS2B, GOLGA8M, AC073464.7, HNRNPA3P7, RP11-17M15.2, MRPS6P2, FAM187B2P, DEFB109B, NBPF5P, OR5BK1P, RPSAP41, XX-FW81066F1.2,
RP11-402G3.5, FAM25A, CTC-250P20.2, SMIM2, RP11-343C2.9, KRT89P, RP11-440I14.4, AP002884.2, RP11-55J15.2, ZBTB45P1, AKR1C8, LILRP2, NBPF4, RP11-1223D19.2, AC027682.1, SLC6A21P, ATXN3L, AC010547.9, HNRNPA1P62, ANTXRL, CTC-295J13.3, UBE2L2, RP1-172N19.1, NME2P1, HNRNPA1P7,
UOX, HCG22, RP5-937E21.8, SNX18P2, OR5BT1P, RIOX1, AC114737.3, FAM74A3, RP11-12A20.11, RNF185, RP11-403F21.4, TRBV11-1, NLRP3P1, PPP1R2P6, MALL, OR8B1P, RP11-403I13.4, SLC25A24P2, GLUD1P6, RP11-58C22.1, SNX18P26, CDRT15P1, CCDC179, IL36RN, RNF2P1,
LRRC77P, CD99P1, FOXD3, PHB1P8, YTHDF3, RP11-495P10.9, MT1CP, SULT1A3, TBC1D26, CICP4, RP11-1280N14.3, RP11-12A20.13, IDSP1, RP11-214K3.25, RP11-193F5.4, PFN1P8, RP11-262H14.11, RP3-511B24.5, STPG4, H3P4, ZNF512, ZFP41, IGHE, PARP4P3, RPL23AP11,
RP11-83J16.3, RP11-536C10.20, PFN1P9, BPHL, RP11-345F18.1, RPL23AP18, TCAF2P1, IMPA1P1, CCDC196, RNY4P13, PIK3R6, RPL7P60, PAGE5, RP11-303G3.6, CSPG4P13, C5orf67, SPDYE2, KDM4E, RP11-128B16.5, ABCB1, NPM1P43, PPP2R2D, RBBP4P2, RP11-98L12.2, OR2A42
